# chylomicron retention disease

Organism: Saccharomyces cerevisiae S288C
Source: Alliance of Genome Resources disease annotations
Evidence codes: IEA electronic annotation; ISS sequence or structural similarity

A lipid metabolism disorder characterized by malnutrition, failure to thrive, growth failure, vitamin E deficiency and the absence of chylomicrons and apolipoprotein B48 post-prandially. It has an autosomal recessive inheritance pattern and has material basis in mutations in the SAR1B gene on chromosome 5q31.1.

Associated genes (1):
- SAR1 (Arf family GTPase SAR1): implicated, ISS based on SAR1B (Hsa) PMID:25860149 | implicated via orthology, IEA based on SAR1B (Hsa), Sar1b (Mmu)

Identifier: DOID:0060357
Synonyms: ANDD; Anderson disease; Anderson syndrome; CMRD; hypobetalipoproteinemia with accumulation of apolipoprotein B-like protein in intestinal cells; lipid transport defect of intestine
Parent terms: is a hypobetalipoproteinemia; is a Malabsorption Syndromes
